# nodal signaling pathway involved in determination of lateral mesoderm left/right asymmetry (GO:1900164)

Organism: Homo sapiens
Source: miEAA, GO Annotations indirect mature

microRNAs (49):
hsa-let-7a-2-3p, hsa-let-7c-3p, hsa-let-7g-3p, hsa-miR-103a-3p, hsa-miR-1245a, hsa-miR-1271-3p, hsa-miR-182-5p, hsa-miR-3121-3p, hsa-miR-3148, hsa-miR-3173-5p, hsa-miR-335-5p, hsa-miR-361-3p, hsa-miR-3616-5p, hsa-miR-370-3p, hsa-miR-4470, hsa-miR-4635, hsa-miR-4742-3p, hsa-miR-4763-5p, hsa-miR-4795-5p, hsa-miR-4796-3p, hsa-miR-489-3p, hsa-miR-493-3p, hsa-miR-493-5p, hsa-miR-526b-5p, hsa-miR-548aa,
hsa-miR-548ap-3p, hsa-miR-548as-3p, hsa-miR-548at-3p, hsa-miR-548ay-3p, hsa-miR-548az-5p, hsa-miR-548t-3p, hsa-miR-548t-5p, hsa-miR-550a-3-5p, hsa-miR-550a-5p, hsa-miR-573, hsa-miR-578, hsa-miR-590-3p, hsa-miR-6126, hsa-miR-6779-3p, hsa-miR-6799-3p, hsa-miR-6802-3p, hsa-miR-6864-5p, hsa-miR-6882-5p, hsa-miR-6893-3p, hsa-miR-6894-3p, hsa-miR-7108-3p, hsa-miR-8079, hsa-miR-885-3p, hsa-miR-93-3p
